glutathione derivative biosynthetic process
Sus scrofa, Gene Ontology annotations

The chemical reactions and pathways resulting in the formation of glutathione derivative.

Identifier: GO:1901687
Synonyms: glutathione derivative anabolism; glutathione derivative biosynthesis; glutathione derivative formation; glutathione derivative synthesis
Parent terms: is a sulfur compound biosynthetic process
Aspect: biological process
Evidence codes: ISS sequence or structural similarity

Genes annotated directly (1):
- LOC100739163 (glutathione S-transferase P-like): involved in, ISS
